Organism: Gallus gallus
Source: Gene Ontology annotations
Aspect: biological process
Evidence codes: IBA biological aspect of ancestor; IEA electronic annotation; ISS sequence or structural similarity

Genes annotated directly (2):
- CD40LG (CD40 ligand): involved in, ISS
- F2 (coagulation factor II, thrombin): involved in, IBA

Genes annotated directly: involved in, IEA (11):
ADRA2C F2RL3 FGA FGB FGG ITGB3 ITPR3 P2RY1 RAP2B RASA3 VWF

Further genes annotated to more specific terms (9):
- AXL (AXL receptor tyrosine kinase)
- BLOC1S4 (biogenesis of lysosomal organelles complex 1 subunit 4)
- ENTPD1 (ectonucleoside triphosphate diphosphohydrolase 1)
- FERMT3 (FERM domain containing kindlin 3)
- FGL1B (fibrinogen like 1B)
- P2RY12 (purinergic receptor P2Y12)
- PEAR1
- SLC6A4 (solute carrier family 6 member 4)
- TUBB1 (tubulin beta 1 class VI)

GO term: platelet activation
A series of progressive, overlapping events triggered by exposure of the platelets to subendothelial tissue. These events include shape change, adhesiveness, aggregation, and release reactions. When carried through to completion, these events lead to the formation of a stable hemostatic plug.
Identifier: GO:0030168
Synonyms: blood coagulation, platelet activation
Parent terms: is a cell activation; part of blood coagulation
Child terms with annotated genes: platelet aggregation (14)
